Organism: Homo sapiens
Source: Enrichr library Rare Diseases AutoRIF Gene Lists
Set type: genes associated with a disease
Resource: https://amp.pharm.mssm.edu/geneshot/

Genes (20):
ARX, GABRG2, COIL, KCNQ4, KCNQ2, CHRNA4, NAV1, CHRNB2, KCNA1, KCNQ1, FOS, ANK3, KCNQ3, KCNQ5, NODAL, RHO, SCN1A, SCN2A, SCN1B, CACNA1A

Gene set: Myokymia with neonatal epilepsy
